GO term: semaphorin-plexin signaling pathway
Species: Homo sapiens
Database: Gene Ontology annotations
Description: The series of molecular signals generated as a consequence of a semaphorin receptor (composed of a plexin and a neurophilin) binding to a semaphorin ligand.
Identifier: GO:0071526
Synonyms: semaphorin-plexin signalling pathway
Parent terms: is a cell surface receptor signaling pathway
Aspect: biological process
Evidence codes: IBA biological aspect of ancestor; IDA direct assay; IEA electronic annotation; IGI genetic interaction; IMP mutant phenotype; ISS sequence or structural similarity; NAS non-traceable author statement; TAS traceable author statement

Genes annotated directly (29):
- PLXNA1 (plexin A1): involved in, IDA (part of T cell activation via T cell receptor contact with antigen bound to MHC molecule on antigen presenting cell) PMID:16715077; IEA; ISS; IBA
- PLXNB2 (plexin B2): involved in, IEA; ISS; IBA
- ARHGDIA (Rho GDP dissociation inhibitor alpha): involved in, ISS; IEA
- PLXNA4 (plexin A4): involved in, NAS PMID:19909241; IEA; ISS (occurs in visceromotor neuron; part of motor neuron axon guidance; occurs in branchiomotor neuron; part of branchiomotor neuron axon guidance; part of facial nerve structural organization); IBA
- SEMA3F (semaphorin 3F): involved in, ISS (part of sympathetic neuron projection guidance; part of axon extension involved in axon guidance; part of sympathetic ganglion development; part of sympathetic neuron projection extension; part of nerve development); ISS (occurs in branchiomotor neuron; part of branchiomotor neuron axon guidance; part of facial nerve structural organization; part of trigeminal nerve structural organization); IBA; IEA
- RHOA (ras homolog family member A): involved in, ISS (part of regulation of osteoblast proliferation; part of bone trabecula morphogenesis; part of ossification involved in bone maturation); IEA
- PLXNB1 (plexin B1): involved in, IDA PMID:15218527; IDA PMID:19843518; IEA; ISS (part of ossification involved in bone maturation; part of bone trabecula morphogenesis; part of negative regulation of osteoblast proliferation); 1 more
- FARP2 (FERM, ARH/RhoGEF and pleckstrin domain protein 2): involved in, ISS; IEA
- NRP1 (neuropilin 1): involved in, NAS PMID:19909241; ISS (part of sympathetic neuron projection guidance; part of neuron migration; part of axon extension involved in axon guidance; part of axonogenesis involved in innervation; part of sympathetic ganglion development); ISS (occurs in visceromotor neuron; part of motor neuron axon guidance; occurs in branchiomotor neuron; part of branchiomotor neuron axon guidance; part of facial nerve structural organization)
- SEMA4C (semaphorin 4C): involved in, ISS; IBA; IEA
- PLXNA3 (plexin A3): involved in, NAS PMID:19909241; IEA; ISS (occurs in branchiomotor neuron; part of branchiomotor neuron axon guidance; part of facial nerve structural organization; part of trigeminal nerve structural organization); ISS (occurs in branchiomotor neuron); 1 more
- SEMA6D (semaphorin 6D): involved in, ISS (part of T cell activation via T cell receptor contact with antigen bound to MHC molecule on antigen presenting cell); IBA; IEA
- TREM2 (triggering receptor expressed on myeloid cells 2): involved in, IDA (part of T cell activation via T cell receptor contact with antigen bound to MHC molecule on antigen presenting cell) PMID:16715077; IEA
- PLXNB3 (plexin B3): involved in, IDA PMID:15218527; IEA; IBA
- PLXND1 (plexin D1): involved in, IEA; ISS; IBA
- FLNA (filamin A): involved in, IGI with UniProtKB:O08665, UniProtKB:Q8BTM8 PMID:25358863
- SEMA3A (semaphorin 3A): involved in, TAS PMID:19909241; ISS (part of sympathetic neuron projection guidance; part of neuron migration; part of axon extension involved in axon guidance; part of axonogenesis involved in innervation; part of sympathetic ganglion development); ISS (occurs in visceromotor neuron; part of motor neuron axon guidance; occurs in branchiomotor neuron; part of branchiomotor neuron axon guidance; part of facial nerve structural organization); IBA
- RAC1 (Rac family small GTPase 1): involved in, ISS
- SEMA3C (semaphorin 3C): involved in, ISS (part of cardiac endothelial to mesenchymal transition; part of outflow tract septum morphogenesis; part of positive regulation of cardiac neural crest cell migration involved in outflow tract morphogenesis); IBA; IEA
- SEMA3E (semaphorin 3E): involved in, IGI with UniProtKB:Q3UH93 (occurs in hypothalamic gonadotropin-releasing hormone neuron; part of negative regulation of neuron apoptotic process; occurs in brain) PMID:25985275; ISS; IBA; IEA
- MET (MET proto-oncogene, receptor tyrosine kinase): involved in, IDA PMID:15218527; IEA
- SEMA4D (semaphorin 4D): involved in, IDA PMID:15218527; IMP PMID:19788569; IMP PMID:20877282; IMP (part of ossification involved in bone maturation) PMID:22019888; 3 more
- ERBB2 (erb-b2 receptor tyrosine kinase 2): involved in, ISS (occurs in osteoblast); IEA
- TYROBP (transmembrane immune signaling adaptor TYROBP): involved in, ISS; IEA
- PLXNC1 (plexin C1): involved in, IEA; IBA
- PLXNA2 (plexin A2): involved in, IEA; ISS; IBA
- SEMA4A (semaphorin 4A): involved in, IBA; IEA
- SH3BP1 (SH3 domain binding protein 1): involved in, IMP PMID:24841563
- NRP2 (neuropilin 2): involved in, ISS (part of sympathetic neuron projection guidance; part of nerve development; part of axon extension involved in axon guidance; part of sympathetic ganglion development; part of sympathetic neuron projection extension); ISS (occurs in branchiomotor neuron; part of branchiomotor neuron axon guidance; part of facial nerve structural organization; part of trigeminal nerve structural organization); IEA

Genes annotated directly: involved in, IBA (12):
- SEMA3B (semaphorin 3B)
- SEMA3D (semaphorin 3D)
- SEMA3G (semaphorin 3G)
- SEMA4B (semaphorin 4B)
- SEMA4F (ssemaphorin 4F)
- SEMA4G (semaphorin 4G)
- SEMA5A (semaphorin 5A)
- SEMA5B (semaphorin 5B)
- SEMA6A (semaphorin 6A)
- SEMA6B (semaphorin 6B)
- SEMA6C (semaphorin 6C)
- SEMA7A (semaphorin 7A (JohnMiltonHagen blood group))

Genes annotated directly: involved in, IEA (5):
- CRMP1 (collapsin response mediator protein 1)
- ECE1 (endothelin converting enzyme 1)
- EDN1 (endothelin 1)
- EDNRA (endothelin receptor type A)
- KDR (kinase insert domain receptor)
